Organism: Mus musculus
Source: CellMarker 2.0
Tissue: Ovary
Condition: normal

Marker genes (3):
- Stra8 (stimulated by retinoic acid gene 8): experiment (PMID 32367190)
- Sycp1 (synaptonemal complex protein 1): experiment (PMID 32367190)
- Sycp3 (synaptonemal complex protein 3): experiment (PMID 32367190)

Cell type: Meiotic germ cell, Ovary
Papers: Dissecting the initiation of female meiosis in the mouse at single-cell resolution. Cellular and molecular life sciences : CMLS 2020 (PMID 32367190)
